Receptor unspecific (Rec)
Therapeutic Target Database, clinical trial target



Drugs by highest clinical status
Phase 2: ATL-104 (modulator); Prosaptide TX14(A) (modulator)
Phase 1: Lactermin (modulator); BT-063
Discontinued in Phase 2: PV-707 (modulator)
Terminated: YP-004 (inhibitor)
